# Cdk1/2 Inhibitor III

Organism: Homo sapiens
Source: DSigDB
Evidence: kinase inhibitor profiling, RBC panel

Targets (95):
- RPS6KA2 (ribosomal protein S6 kinase A2): 2.08% of control activity at 0.5uM
- ABL2 (ABL proto-oncogene 2, non-receptor tyrosine kinase): 10.52% of control activity at 0.5uM
- CDK6 (cyclin dependent kinase 6): 2.89% of control activity at 0.5uM; 7.69% of control activity at 0.5uM
- MAP3K2 (mitogen-activated protein kinase kinase kinase 2): -0.5% of control activity at 0.5uM
- CSNK1G2 (casein kinase 1 gamma 2): 14.81% of control activity at 0.5uM
- LIMK1 (LIM domain kinase 1): -0.61% of control activity at 0.5uM
- MAP4K5 (mitogen-activated protein kinase kinase kinase kinase 5): 1.71% of control activity at 0.5uM
- STK10 (serine/threonine kinase 10): 3.96% of control activity at 0.5uM
- MARK2 (microtubule affinity regulating kinase 2): 3.43% of control activity at 0.5uM
- CLK3 (CDC like kinase 3): 4.64% of control activity at 0.5uM
- STK24 (serine/threonine kinase 24): 2.88% of control activity at 0.5uM
- CDK4 (cyclin dependent kinase 4): 3.67% of control activity at 0.5uM
- GSK3B (glycogen synthase kinase 3 beta): 9.03% of control activity at 0.5uM
- ROS1 (ROS proto-oncogene 1, receptor tyrosine kinase): 1.68% of control activity at 0.5uM
- TAOK2 (TAO kinase 2): 11.45% of control activity at 0.5uM
- MERTK (MER proto-oncogene, tyrosine kinase): 14.79% of control activity at 0.5uM
- PRKD2 (protein kinase D2): 9.05% of control activity at 0.5uM
- EPHA7 (EPH receptor A7): 14.23% of control activity at 0.5uM
- MAP4K4 (mitogen-activated protein kinase kinase kinase kinase 4): 4.46% of control activity at 0.5uM
- CDK1 (cyclin dependent kinase 1): -0.15% of control activity at 0.5uM; -1.78% of control activity at 0.5uM
- MAP3K5 (mitogen-activated protein kinase kinase kinase 5): 1.12% of control activity at 0.5uM
- TAOK3 (TAO kinase 3): 10.0% of control activity at 0.5uM
- ABL1 (ABL proto-oncogene 1, non-receptor tyrosine kinase): 4.96% of control activity at 0.5uM
- CAMK2A (calcium/calmodulin dependent protein kinase II alpha): 14.28% of control activity at 0.5uM
- MAP4K2 (mitogen-activated protein kinase kinase kinase kinase 2): 2.13% of control activity at 0.5uM
- MARK3 (microtubule affinity regulating kinase 3): 0.29% of control activity at 0.5uM
- NEK1 (NIMA related kinase 1): 6.11% of control activity at 0.5uM
- RPS6KA6 (ribosomal protein S6 kinase A6): 2.42% of control activity at 0.5uM
- STK26 (serine/threonine kinase 26): 4.54% of control activity at 0.5uM
- CLK2 (CDC like kinase 2): 3.81% of control activity at 0.5uM
- TSSK1B (testis specific serine kinase 1B): 13.7% of control activity at 0.5uM
- TYK2 (tyrosine kinase 2): 5.11% of control activity at 0.5uM
- NTRK2 (neurotrophic receptor tyrosine kinase 2): 11.82% of control activity at 0.5uM
- MARK1 (microtubule affinity regulating kinase 1): 2.68% of control activity at 0.5uM
- MAP3K11 (mitogen-activated protein kinase kinase kinase 11): 1.33% of control activity at 0.5uM
- ULK1 (unc-51 like autophagy activating kinase 1): 5.03% of control activity at 0.5uM
- GSK3A (glycogen synthase kinase 3 alpha): 6.3% of control activity at 0.5uM
- MAP3K10 (mitogen-activated protein kinase kinase kinase 10): 3.0% of control activity at 0.5uM
- CDK5 (cyclin dependent kinase 5): 0.16% of control activity at 0.5uM; 11.3% of control activity at 0.5uM
- MARK4 (microtubule affinity regulating kinase 4): 2.33% of control activity at 0.5uM
- SLK (STE20 like kinase): 4.58% of control activity at 0.5uM
- RPS6KA1 (ribosomal protein S6 kinase A1): 5.34% of control activity at 0.5uM
- MINK1 (misshapen like kinase 1): 3.06% of control activity at 0.5uM
- LRRK2 (leucine rich repeat kinase 2): 1.33% of control activity at 0.5uM
- CDK2 (cyclin dependent kinase 2): 1.56% of control activity at 0.5uM; 8.92% of control activity at 0.5uM
- CDK3 (cyclin dependent kinase 3): -0.91% of control activity at 0.5uM
- CHEK2 (checkpoint kinase 2): 1.96% of control activity at 0.5uM
- BRSK1 (BR serine/threonine kinase 1): 2.61% of control activity at 0.5uM
- TAOK1 (TAO kinase 1): 11.3% of control activity at 0.5uM
- PRKD3 (protein kinase D3): 7.37% of control activity at 0.5uM
- STK17A (serine/threonine kinase 17a): 11.14% of control activity at 0.5uM
- NUAK1 (NUAK family kinase 1): 2.13% of control activity at 0.5uM
- FLT3 (fms related receptor tyrosine kinase 3): 1.07% of control activity at 0.5uM
- ULK2 (unc-51 like autophagy activating kinase 2): 4.73% of control activity at 0.5uM
- CDK9 (cyclin dependent kinase 9): 7.46% of control activity at 0.5uM
- AURKA (aurora kinase A): 1.44% of control activity at 0.5uM
- PKN1 (protein kinase N1): 9.7% of control activity at 0.5uM
- NUAK2 (NUAK family kinase 2): 9.73% of control activity at 0.5uM
- JAK1 (Janus kinase 1): 4.86% of control activity at 0.5uM
- STK3 (serine/threonine kinase 3): 1.33% of control activity at 0.5uM
- FLT1 (fms related receptor tyrosine kinase 1): 11.41% of control activity at 0.5uM
- JAK3 (Janus kinase 3): 5.21% of control activity at 0.5uM
- FLT4 (fms related receptor tyrosine kinase 4): 3.75% of control activity at 0.5uM
- CLK1 (CDC like kinase 1): 2.26% of control activity at 0.5uM
- FGFR1 (fibroblast growth factor receptor 1): 6.59% of control activity at 0.5uM
- MUSK (muscle associated receptor tyrosine kinase): 8.02% of control activity at 0.5uM
- CAMK2B (calcium/calmodulin dependent protein kinase II beta): 9.5% of control activity at 0.5uM
- STK25 (serine/threonine kinase 25): 8.18% of control activity at 0.5uM
- PRKCE (protein kinase C epsilon): 11.55% of control activity at 0.5uM
- AURKB (aurora kinase B): 12.91% of control activity at 0.5uM
- CSF1R (colony stimulating factor 1 receptor): 10.58% of control activity at 0.5uM
- MAP3K7 (mitogen-activated protein kinase kinase kinase 7): 12.46% of control activity at 0.5uM
- JAK2 (Janus kinase 2): 3.16% of control activity at 0.5uM
- CLK4 (CDC like kinase 4): 1.92% of control activity at 0.5uM
- DYRK1B (dual specificity tyrosine phosphorylation regulated kinase 1B): 14.08% of control activity at 0.5uM
- FGFR3 (fibroblast growth factor receptor 3): 4.96% of control activity at 0.5uM
- RET (ret proto-oncogene): 3.09% of control activity at 0.5uM
- CAMKK2 (calcium/calmodulin dependent protein kinase kinase 2): 5.4% of control activity at 0.5uM
- ROCK2 (Rho associated coiled-coil containing protein kinase 2): 6.22% of control activity at 0.5uM
- MAP3K9 (mitogen-activated protein kinase kinase kinase 9): -0.37% of control activity at 0.5uM
- RPS6KA3 (ribosomal protein S6 kinase A3): -0.69% of control activity at 0.5uM
- YES1 (YES proto-oncogene 1, Src family tyrosine kinase): 10.54% of control activity at 0.5uM
- FES (FES proto-oncogene, tyrosine kinase): 10.17% of control activity at 0.5uM
- KDR (kinase insert domain receptor): 6.55% of control activity at 0.5uM
- IGF1R (insulin like growth factor 1 receptor): 0.62% of control activity at 0.5uM
- TNK2 (tyrosine kinase non receptor 2): 6.41% of control activity at 0.5uM
- NTRK3 (neurotrophic receptor tyrosine kinase 3): 3.59% of control activity at 0.5uM
- ROCK1 (Rho associated coiled-coil containing protein kinase 1): 0.17% of control activity at 0.5uM
- BRSK2 (BR serine/threonine kinase 2): 9.03% of control activity at 0.5uM
- FGFR2 (fibroblast growth factor receptor 2): 7.43% of control activity at 0.5uM
- TBK1 (TANK binding kinase 1): 10.26% of control activity at 0.5uM
- TEK (TEK receptor tyrosine kinase): 5.06% of control activity at 0.5uM
- PRKD1 (protein kinase D1): 7.79% of control activity at 0.5uM
- MAP3K3 (mitogen-activated protein kinase kinase kinase 3): 5.41% of control activity at 0.5uM
- STK4 (serine/threonine kinase 4): 2.16% of control activity at 0.5uM
